pharyngeal arch artery morphogenesis
Homo sapiens, Harmonizome dataset GO Biological Process Annotations 2023

The process in which the anatomical structures of a pharyngeal arch artery is generated and organized. The pharyngeal arch arteries are a series of six paired embryological vascular structures, the development of which give rise to several major arteries, such as the stapedial artery, the middle meningeal artery, the internal carotid artery and the pulmonary artery. (Gene Ontology, GO_0061626)

Link: http://amigo.geneontology.org/amigo/term/GO_0061626
Set type: biological process
Association: gene-biological process associations from curated gene annotations
Measurement: association by literature curation

Genes (7):
FOLR1, BMPR1A, TGFB2, BMP4, NOG, HES1, BMPR2
